METAMIZOLE SODIUM
Homo sapiens, DGIdb

Targets (8):
- ALOX12 (arachidonate 12-lipoxygenase, 12S type): DTC
- ALOX15 (arachidonate 15-lipoxygenase): DTC
- ALOX15B (arachidonate 15-lipoxygenase type B): DTC
- CYP2C19 (cytochrome P450 family 2 subfamily C member 19): PharmGKB
- CYP2C9 (cytochrome P450 family 2 subfamily C member 9): PharmGKB
- NAT2 (N-acetyltransferase 2): PharmGKB
- PTGS1 (prostaglandin-endoperoxide synthase 1): inhibitor; ChEMBL
- PTGS2 (prostaglandin-endoperoxide synthase 2): inhibitor; ChEMBL
